Primary Cutaneous Marginal Zone B-Cell Lymphoma
Homo sapiens, Harmonizome dataset DisGeNET Gene-Disease Associations

Link: https://www.disgenet.org/browser/0/1/0/C1275321
Set type: disease
Association: gene-disease associations curated from genetic association studies
Measurement: genetic association by data aggregation from genome-wide association and other genetic association studies

Genes (9):
- BCL10 (BCL10 immune signaling adaptor)
- BCL2 (BCL2 apoptosis regulator)
- IGH (immunoglobulin heavy locus)
- IL3RA (interleukin 3 receptor subunit alpha)
- MALT1 (MALT1 paracaspase)
- PAX5 (paired box 5)
- PIM1 (Pim-1 proto-oncogene, serine/threonine kinase)
- RHOH (ras homolog family member H)
- TNFRSF8 (TNF receptor superfamily member 8)
